Organism: Homo sapiens
Source: miEAA, miRTarBase mature

microRNAs (10):
hsa-miR-16-5p, hsa-miR-221-3p, hsa-miR-3140-5p, hsa-miR-320a-3p, hsa-miR-320b, hsa-miR-365a-3p, hsa-miR-3912-3p, hsa-miR-548an, hsa-miR-888-3p, hsa-miR-92b-3p

microRNA set: SRP68
